GO term: locomotion
Species: Mus musculus
Database: Gene Ontology annotations
Description: Self-propelled movement of a cell or organism from one location to another.
Identifier: GO:0040011
Parent terms: is a biological_process
Child terms with annotated genes: locomotion involved in locomotory behavior (10); directional locomotion (4); swimming (1); taxis (324); multicellular organismal locomotion (5)
Aspect: biological process
Further genes annotated only to more specific terms: 343
Evidence codes: IBA biological aspect of ancestor; IGI genetic interaction; IMP mutant phenotype; ISO sequence orthology

Genes annotated directly (18):
- Ar (androgen receptor): involved in, ISO
- Atp1a2 (ATPase, Na+/K+ transporting, alpha 2 polypeptide): acts upstream of or within, IMP PMID:12458206
- Atp1a3 (ATPase, Na+/K+ transporting, alpha 3 polypeptide): acts upstream of or within, IMP PMID:20850480
- Atp2b2 (ATPase, Ca++ transporting, plasma membrane 2): acts upstream of or within, IMP PMID:16880690
- Brinp2 (bone morphogenic protein/retinoic acid inducible neural-specific 2): acts upstream of or within, IMP PMID:27826231
- Ccdc39 (coiled-coil domain containing 39): acts upstream of or within, IMP PMID:34992132
- Grin2a (glutamate receptor, ionotropic, NMDA2A (epsilon 1)): acts upstream of or within, IMP PMID:11160454; IMP PMID:14750973
- Hcrtr2 (hypocretin (orexin) receptor 2): involved in, IGI with UniProtKB:G5EEB1, UniProtKB:Q18534 (happens during WBls:0000041) PMID:27585848
- Ip6k3 (inositol hexaphosphate kinase 3): acts upstream of or within, IMP PMID:26245967
- Jph3 (junctophilin 3): acts upstream of or within, IMP PMID:11906164
- Nefl (neurofilament, light polypeptide): acts upstream of or within, IMP PMID:15132161
- Psen1 (presenilin 1): acts upstream of or within, IGI with Psen2 PMID:15148382
- Psen2 (presenilin 2): acts upstream of or within, IGI with Psen1 PMID:15148382
- Rogdi (rogdi homolog): acts upstream of or within, IMP PMID:38172607
- Scn1b (sodium channel, voltage-gated, type I, beta): acts upstream of or within, IMP PMID:15102918
- Shank3 (SH3 and multiple ankyrin repeat domains 3): involved in, IMP PMID:21558424
- Slitrk1 (SLIT and NTRK-like family, member 1): acts upstream of or within, IMP PMID:36085162
- Wdr1 (WD repeat domain 1): involved in, IBA
